chromatin remodeling (GO:0006338)
Danio rerio, FishEnrichr library GO Biological Process 2018

Set type: genes annotated to a Gene Ontology biological process

Genes (38):
anp32b dpf3 tada2b hmgb1b npm2a anp32e hmgb2a npm1b mysm1 top1a chd1l smarcad1b hmgb3a top1b hmgb1a smarcad1a dr1 ruvbl2 pbrm1l tada2a hmgb2b srcap ruvbl1 npm2b ino80c
ino80 rbbp4 npm1a zgc:173742 elof1 chrac1 pole3 top1mt anp32a hmgb3b smarcb1a chd5 pbrm1
